GO term: other organism cell membrane
Species: Sus scrofa
Database: Gene Ontology annotations
Description: The cell membrane of a secondary organism with which the first organism is interacting.
Identifier: GO:0044218
Parent terms: is a other organism part
Aspect: cellular component
Evidence codes: IEA electronic annotation; ISS sequence or structural similarity

Genes annotated directly (2):
- C5 (complement C5): is active in, ISS
- C7 (complement C7): is active in, IEA; ISS

Genes annotated directly: is active in, IEA (5):
C6 C8A C8B C8G C9
